# ATPase-coupled transmembrane transporter activity

Organism: Schizosaccharomyces pombe
Source: Gene Ontology annotations
Aspect: molecular function
Evidence codes: IBA biological aspect of ancestor; IEA electronic annotation; IMP mutant phenotype; TAS traceable author statement

Primary active transporter of a solute across a membrane, via the reaction: ATP + H2O = ADP + phosphate, to directly drive the transport of a substance across a membrane. The transport protein may be transiently phosphorylated (P-type transporters), or not (ABC-type transporters and other families of transporters). Primary active transport occurs up the solute's concentration gradient and is driven by a primary energy source.

Genes annotated directly (3):
- bfr1 (plasma membrane brefeldin A efflux transporter Bfr1): enables, TAS (has input brefeldin A) PMID:16849797; IEA
- pdr1 (ABC transmembrane transporter Pdr1): enables, IEA
- hmt1 (vacuolar phytochelatin and glutathione S-conjugate ABC family transmembrane transporter Hmt1): enables, IMP PMID:19054771; IBA

Genes annotated directly: enables, IBA (4):
atm1, mam1, mdl1, pmd1

Further genes annotated to more specific terms (27):
abc1, abc2, abc3, abc4, ccc2, cta3, cta4, cta5, pma1, pma2, pmc1, pmr1, SPOM_SPCC1672.11C, vma1, vma10, vma11, vma13, vma16, vma2, vma3, vma4, vma5, vma6, vma7, vma8,
vma9, vph1

Identifier: GO:0042626
Synonyms: ATP-coupled transmembrane transporter activity; ATP-dependent transmembrane transporter activity; ATPase activity, coupled to transmembrane movement of substances
Parent terms: is a primary active transmembrane transporter activity; is a ATP-dependent activity
Child terms with annotated genes: ATPase-coupled monoatomic cation transmembrane transporter activity (21); ATPase-coupled ion transmembrane transporter activity (14); P-type transmembrane transporter activity (9); ABC-type transporter activity (12)
